Organism: Homo sapiens
Source: miEAA, miRTarBase mature

microRNAs (72):
hsa-miR-1-3p, hsa-miR-1207-5p, hsa-miR-1249-5p, hsa-miR-1275, hsa-miR-1307-3p, hsa-miR-1321, hsa-miR-1908-5p, hsa-miR-31-5p, hsa-miR-3141, hsa-miR-3175, hsa-miR-3199, hsa-miR-328-5p, hsa-miR-329-3p, hsa-miR-34a-5p, hsa-miR-3612, hsa-miR-362-3p, hsa-miR-3925-3p, hsa-miR-4293, hsa-miR-4434, hsa-miR-4447, hsa-miR-4472, hsa-miR-4510, hsa-miR-4515, hsa-miR-4516, hsa-miR-4525,
hsa-miR-4634, hsa-miR-4638-5p, hsa-miR-4652-5p, hsa-miR-4665-5p, hsa-miR-4688, hsa-miR-4722-5p, hsa-miR-4723-5p, hsa-miR-4739, hsa-miR-4756-5p, hsa-miR-4763-3p, hsa-miR-4779, hsa-miR-486-3p, hsa-miR-5010-5p, hsa-miR-562, hsa-miR-5698, hsa-miR-5703, hsa-miR-596, hsa-miR-6127, hsa-miR-6129, hsa-miR-6130, hsa-miR-6132, hsa-miR-6133, hsa-miR-625-5p, hsa-miR-650, hsa-miR-6512-3p,
hsa-miR-6515-5p, hsa-miR-663a, hsa-miR-6720-5p, hsa-miR-6721-5p, hsa-miR-6743-5p, hsa-miR-6756-5p, hsa-miR-6766-5p, hsa-miR-6774-5p, hsa-miR-6787-5p, hsa-miR-6797-5p, hsa-miR-6805-5p, hsa-miR-6836-5p, hsa-miR-6849-3p, hsa-miR-6858-3p, hsa-miR-6870-5p, hsa-miR-6878-5p, hsa-miR-7111-5p, hsa-miR-744-5p, hsa-miR-766-3p, hsa-miR-8052, hsa-miR-8485, hsa-miR-92a-2-5p

microRNA set: SFN
